# SPIC (Spi-C transcription factor)

Organism: Homo sapiens
Source: ChEA3 tissue library, muscle
Content: genes co-expressed with the factor in samples of this tissue

Co-expressed genes (300):
RP11-799D4.1, PDLIM5, UNC45B, MYOZ2, MOAP1, UGP2, MEF2A, SMYD1, SLC35G3, FRMD3, HOMER1, CYCS, TLCD4, HACD1, FASTKD1, PPP1R14C, IDH3A, ATAD1, PLN, FAM78A, DYNC1LI1, KCNA4, ATP5F1B, POPDC2, MDH1,
C5orf22, HSPB7, RAB9B, POPDC1, LAPTM4B, RANBP6, TMOD1, S1PR1, PAIP1, MARK1, CTNNA3, BIN2P2, SMYD2, GPRIN3, ATP5F1A, USP46, FILIP1, RBM20, DGKI, CSRP3, FITM2, CNOT11, PPP2R5A, CYP2J2, NEBL,
RCAN2, PROX1, ENTREP1, MITF, KIFAP3, PDHA1, DLD, CAMK2D, SYT9, USP28, SORBS2, TPM1, RAB4A, CUX2, BZW2, TLCD4-RWDD3, PIP5K1B, CTNND2, ITGB1BP2, DLAT, SYNPO2L, MTX2, MTND1P21, FHOD3, FH,
GCNT2, KIF21A, NEXN, CADPS, BMP5, TAB2, EPHA4, LRRC53, GAB1, PCDH20, RP11-56M3.1, VAT1L, RP11-541H12.1, PDHB, PKP2, STRIP2, DENND5B, PRUNE1, SLC25A3, SLC16A12, LDB3, BTRC, FABP3, PALM2AKAP2, MYOM1,
ERC2, TMEM245, MYLK3, PHF10, SH3BGR, SMIM13, PANK1, DPF3, GCNT2P1, MAP10, MRS2, RAB3IP, FAM47E-STBD1, PCGF5, SMPX, AFG3L2, CAP2, ACTN2, KCNN2, JPH2, TNNI3K, LSMEM2, RHOQ, NDUFA5, RCSD1,
MYL4, RBM24, NNT, NFYC, MYL3, SNAP91, RP11-849F2.7, OPA1, PLEKHA7, ANXA3, VDAC2, ATP5MC3, RALGPS1, ADGRL3, MAP2K4, AL365181.1, STAU2, AP5M1, GFOD1, PKMP3, NLK, RPRD1B, COL9A1, E2F6, PRICKLE1,
MMUT, UQCRC2, PAFAH1B1, GFM1, MYOCD, ACAA2, KLHDC2, MICU2, YPEL2, SNTA1, LGR4, BTBD1, ICA1, GABRB2, CPVL, MAPRE2, SLC8A1, INPP5A, FBXO9, ANKMY2, GYG1, SMARCD3, MEMO1, FGF12, ATP2A2,
GBA2, SIPA1L2, HDIP1, TMEM256P2, SUCLA2, MATCAP2, IFNLR1, TRIM55, NOAZFP, MYBPC3, KLHDC8B, PPP1R3B, NDUFB5, ATE1, AP1S2, TARS3, KIAA0232, PTPN21, AGO4, GHITM, SMIM10L1, RRAGD, MTUS2, ATP1B1, RAVER2,
HSPB3, AGL, PPP1R13B, KCNK13, ABHD18, POM121L13P, SPATA19, EPM2AIP1, RPSAP33, CHN2, TP53INP2, PRSS46P, ATPAF1, ESRRG, SH3GL3, MPPED2, CCL3L1, B4GALNT3, GFM2, CXADR, ACADM, PWWP3B, DGKK, EIF4HP2, DNAJB5,
MLF1, ERBB4, POPDC3, ANKRD1, MYL7, TRIM24, MFN2, RPAP3, COQ10BP2, RYR2, MARS2, LNX2, CFL1P3, SYTL5, H2AP, TNNC1, RPL5P19, DNAJC21, DPY19L2P1, CCL4L2, CAPZA2, COLQ, CACNA1C, MAPDA, ST3GAL6,
CCDC141, TCAIM, SV2C, PPP1R12B, SLC25A23, SLC5A1, NUDT4, E2F8, HCN1, OSBP2, P2RY14, SH3GLB1, ASAH1, GDPD2, FPGT-TNNI3K, PDYN, SMIM30, ALPK2, UBXN2B, CASZ1, KIF13A, PRSS50, GPR171, OR5K2, IMMT,
NUDT16, OXCT1, ZMYND11, PDHX, MKRN2, IL25, CRIPTO, MMP15, KRT8P51, TEX101, ARL5A, NAP1L2, MRPL15, USP30, THEM4, UBL5P3, RCHY1, MTNAP1, KRT8P24, MOB4, TNNT2, GUF1, NREP, PREP, CCL3L3
